Organism: Homo sapiens
Source: Gene Ontology annotations
Aspect: cellular component
Evidence codes: IDA direct assay

Genes annotated directly (1):
- CARD8 (caspase recruitment domain family member 8): part of, IDA PMID:15030775; IDA PMID:32840892; IDA PMID:33420028; IDA PMID:33420033; 1 more

GO term: CARD8 inflammasome complex
An inflammasome complex that consists of CARD8 and CASP1.
Identifier: GO:0140634
Parent terms: is a canonical inflammasome complex
